Compounds and their targets, Probes & Drugs
Organism: Homo sapiens

PD180769: FOLH1 (biochemical pActivity 7.85)
DUPA: FOLH1 (biochemical pActivity 8.1; cellular pActivity 6.98); NAALAD2 (biochemical pActivity 8.1); RIMKLA (biochemical pActivity 8.1)
ZJ43: FOLH1 (biochemical pActivity 8.45)
PSMA-azide: FOLH1 (biochemical pActivity 8.52)
ZJ43: FOLH1 (biochemical pActivity 9.18; cellular pActivity 8.97)
PMPA (NAALADase inhibitor): FOLH1 (biochemical pActivity 9.52; cellular pActivity 8.24); NAALAD2 (biochemical pActivity 8.85)
TUBULYSIN B: FOLH1 (cellular pActivity 10.04)
Sulfo-Cyanine 5.5 : FOLH1 (cellular pActivity 5.21)
Vipivotide tetraxetan: FOLH1 (cellular pActivity 7.96)
MIP-1095: FOLH1 (cellular pActivity 8.26)
Vipivotide tetraxetan: FOLH1 (inhibitor; biochemical pActivity 9.43)
IOFOLASTAT: FOLH1 (inhibitor; cellular pActivity 7.66)
Technetium (99mtc) trofolastat chloride: FOLH1 (modulator)
Isoguanine: FOLK (biochemical pActivity 5.12)
COLISTIMETHATE SODIUM: FOLP (binding agent)
GRAMICIDIN D: FOLP (binding agent)
PD006527: FOLP (inhibitor)
PD006686: FOLP (inhibitor)
Pterin-6-Yl-Methyl-Monophosphate: FOLP (inhibitor)
PTEROIC ACID: FOLP (inhibitor)
ORITAVANCIN: FOLP (inhibitor)
CEFOZOPRAN: FOLP (inhibitor)
ETHYLENEDIAMINE: FOLP (inhibitor)
SULFACETAMIDE SODIUM: FOLP (inhibitor; drug target)
SULFADIAZINE SODIUM: FOLP (inhibitor; drug target)
SULFOXONE: FOLP1 (inhibitor; drug target)
TALOTREXIN: FOLR1 (antagonist)
VINTAFOLIDE: FOLR1 (binding agent, modulator; drug target)
PD081815: FOLR1 (biochemical pActivity 9.24); GART (biochemical pActivity 7.52)
PD082335: FOLR1 (biochemical pActivity 9.42); GART (biochemical pActivity 8.07)
EC-17: FOLR1 (modulator)
Etarfolatide: FOLR1 (modulator)
Epofolate: FOLR1 (modulator)
CHEMBL3335604: FOLR2 (cellular pActivity 6.46); FOLR1 (cellular pActivity 8.18)
FOXM1-IN-1: FOXM1 (biochemical pActivity 6.8)
PSAMMAPLYSENE A: FOXO1 (cellular pActivity 5.3)
AS1842856: FOXO1 (cellular pActivity 7.48)
PD081255: FPGS (biochemical pActivity 4.69; cellular pActivity 4.48); DHFR (biochemical pActivity 6.8; cellular pActivity 8.8)
PD179231: FPPS (biochemical pActivity 6.47)
PD179236: FPPS (biochemical pActivity 6.53)
